Organism: Saccharomyces cerevisiae S288C
Source: Saccharomyces Genome Database phenotype annotations (part 8 of 8)

Genes whose perturbation gives this phenotype, continued:
- VPS1: null, systematic mutation set PMID:24151994
- VPS15: overexpression, large-scale survey PMID:21341307; null, systematic mutation set PMID:21341307; null, systematic mutation set PMID:23021432; 2 more
- VPS16: null, systematic mutation set PMID:23021432; null, systematic mutation set PMID:24151994
- VPS20 (ESCRT-III subunit protein VPS20): overexpression, large-scale survey PMID:21341307; null, systematic mutation set PMID:21341307; null, systematic mutation set PMID:23021432; 1 more
- VPS25: null, systematic mutation set PMID:23021432
- VPS27: overexpression, large-scale survey PMID:21341307
- VPS28: null, systematic mutation set PMID:23021432
- VPS29: null, systematic mutation set PMID:24151994
- VPS3: null, systematic mutation set PMID:23021432
- VPS30: overexpression, large-scale survey PMID:21341307
- VPS33: null, systematic mutation set PMID:23021432; null, systematic mutation set PMID:24151994
- VPS34: null, systematic mutation set PMID:21341307; null, systematic mutation set PMID:23021432; null, systematic mutation set PMID:24151994
- VPS36: null, systematic mutation set PMID:23021432
- VPS4: overexpression, classical genetics, "genetic tug-of-war" method to identify dosage-sensitive genes by measuring the copy number limit fo PMID:23275495; null, systematic mutation set PMID:24151994
- VPS41: overexpression, large-scale survey PMID:21341307; null, systematic mutation set PMID:24151994
- VPS52: null, systematic mutation set PMID:23021432; null, systematic mutation set PMID:24151994
- VPS54: null, systematic mutation set PMID:24151994
- VPS61: null, systematic mutation set PMID:23021432
- VPS62: overexpression, large-scale survey PMID:21341307
- VPS64: null, systematic mutation set PMID:23021432; null, systematic mutation set PMID:24151994
- VPS65: null, systematic mutation set PMID:21341307; null, systematic mutation set PMID:23021432
- VPS68: overexpression, large-scale survey PMID:21341307
- VPS69: null, systematic mutation set PMID:23021432
- VPS70: overexpression, large-scale survey PMID:21341307
- VPS72: null, systematic mutation set PMID:24151994
- VPS73 (putative sugar transporter): overexpression, large-scale survey PMID:21341307
- VPS75: null, systematic mutation set PMID:24151994
- VPS8: null, systematic mutation set PMID:24151994
- VRP1: overexpression, large-scale survey PMID:21341307; null, systematic mutation set PMID:21341307; null, systematic mutation set PMID:24151994
- VTC1: null, systematic mutation set PMID:21341307
- VTC2: overexpression, large-scale survey PMID:21341307
- VTC3: overexpression, large-scale survey PMID:21341307
- VTC5: overexpression, large-scale survey PMID:21341307
- VTH1: overexpression, large-scale survey PMID:21341307
- VTS1: overexpression, large-scale survey PMID:21341307; null, systematic mutation set PMID:21341307
- WBP1: overexpression, large-scale survey PMID:21341307
- WHI3: overexpression, large-scale survey PMID:21341307
- WHI4: overexpression, large-scale survey PMID:21341307
- WRS1: overexpression, large-scale survey PMID:21341307
- WSC2 (Wsc2p): overexpression, large-scale survey PMID:21341307
- WSC3: overexpression, large-scale survey PMID:21341307
- WWM1 (Wwm1p): overexpression, large-scale survey PMID:21341307; overexpression, classical genetics, "genetic tug-of-war" method to identify dosage-sensitive genes by measuring the copy number limit fo PMID:23275495
- XDJ1: overexpression, classical genetics, "genetic tug-of-war" method to identify dosage-sensitive genes by measuring the copy number limit fo PMID:23275495; overexpression, classical genetics PMID:23329686
- XRN1: overexpression, large-scale survey PMID:21341307; null, homozygous diploid PMID:22589700
- XRS2: null, systematic mutation set PMID:24151994
- XYL2: null, systematic mutation set PMID:21341307
- YAK1: overexpression, large-scale survey PMID:21341307
- YAP1801: overexpression, large-scale survey PMID:21341307
- YAP6: overexpression, large-scale survey PMID:21341307
- YAR061W: overexpression, large-scale survey PMID:21341307
- YAR1: null, classical genetics, permissive temperature (30°C) PMID:15611164; null, systematic mutation set PMID:24151994
- YBL012C: null, systematic mutation set PMID:23021432
- YBL028C (ribosome biogenesis protein): overexpression, large-scale survey PMID:21341307
- YBL029W: overexpression, large-scale survey PMID:21341307
- YBL036C: overexpression, large-scale survey PMID:21341307
- YBL044W: null, systematic mutation set PMID:23021432
- YBL062W: null, systematic mutation set PMID:21341307
- YBL071C: null, systematic mutation set PMID:21341307
- YBL071C-B: null, classical genetics PMID:16510898
- YBR071W: overexpression, large-scale survey PMID:21341307; null, systematic mutation set PMID:21341307
- YBR138C: overexpression, large-scale survey PMID:21341307
- YBR174C: null, systematic mutation set PMID:21341307
- YBR219C: overexpression, large-scale survey PMID:21341307
- YBR287W: overexpression, large-scale survey PMID:21341307
- YBR292C: null, systematic mutation set PMID:21341307
- YBR300C: overexpression, large-scale survey PMID:21341307
- YCF1: overexpression, large-scale survey PMID:21341307
- YCG1: overexpression, classical genetics, increase in doubling time PMID:27463097; overexpression, classical genetics, large increase in doubling time PMID:27463097; unspecified, classical genetics, large increase in doubling time due to enhanced protein stability PMID:27463097
- YCK1: overexpression, large-scale survey PMID:21341307
- YCK3: overexpression, large-scale survey PMID:21341307
- YCL007C: null, systematic mutation set PMID:21341307; null, systematic mutation set PMID:23021432
- YCL022C: overexpression, large-scale survey PMID:21341307
- YCP4: null, systematic mutation set PMID:23021432
- YCX1: overexpression, large-scale survey PMID:21341307
- YDC1: overexpression, large-scale survey PMID:21341307
- YDJ1: null, systematic mutation set PMID:24151994
- YDL009C (uncharacterized protein): null, systematic mutation set PMID:23021432
- YDL032W: null, systematic mutation set PMID:21341307; null, systematic mutation set PMID:23021432
- YDL041W: null, systematic mutation set PMID:21341307
- YDL057W: null, systematic mutation set PMID:23021432
- YDL062W: null, systematic mutation set PMID:21341307
- YDL068W: null, systematic mutation set PMID:23021432
- YDL118W: null, systematic mutation set PMID:21341307
- YDL144C: overexpression, large-scale survey PMID:21341307
- YDL172C: null, systematic mutation set PMID:21341307
- YDL199C (uncharacterized protein): overexpression, large-scale survey PMID:21341307
- YDL211C (uncharacterized protein): overexpression, large-scale survey PMID:21341307
- YDL218W: overexpression, large-scale survey PMID:21341307
- YDL240C-A: overexpression, large-scale survey PMID:21341307
- YDR010C: null, systematic mutation set PMID:21341307
- YDR114C (uncharacterized protein): null, systematic mutation set PMID:21341307; null, systematic mutation set PMID:23021432
- YDR222W: overexpression, large-scale survey PMID:21341307
- YDR230W: null, systematic mutation set PMID:21341307; null, systematic mutation set PMID:23021432
- YDR290W: null, systematic mutation set PMID:21341307
- YDR415C: overexpression, large-scale survey PMID:21341307
- YDR417C: null, systematic mutation set PMID:21341307
- YDR431W: null, systematic mutation set PMID:21341307
- YDR433W: null, systematic mutation set PMID:21341307; null, systematic mutation set PMID:23021432
- YDR442W: null, systematic mutation set PMID:23021432
- YDR491C: null, systematic mutation set PMID:21341307
- YDR509W: overexpression, large-scale survey PMID:21341307
- YDR521W: null, systematic mutation set PMID:23021432
- YEA4: overexpression, large-scale survey PMID:21341307
- YEF1: overexpression, large-scale survey PMID:21341307
- YEF3: overexpression, large-scale survey PMID:21341307
- YEH2: overexpression, large-scale survey PMID:21341307
- YEL045C: overexpression, large-scale survey PMID:21341307; null, systematic mutation set PMID:23021432
- YEL068C (uncharacterized protein): null, systematic mutation set PMID:21341307
- YER034W: null, systematic mutation set PMID:21341307
- YER068C-A: null, systematic mutation set PMID:21341307; null, systematic mutation set PMID:23021432
- YER158C: overexpression, large-scale survey PMID:21341307
- YET3: overexpression, large-scale survey PMID:21341307; null, systematic mutation set PMID:23021432
- YFL032W: null, systematic mutation set PMID:21341307
- YFL040W: overexpression, large-scale survey PMID:21341307
- YFL051C: overexpression, large-scale survey PMID:21341307
- YFR054C: null, homozygous diploid PMID:22589700
- YFS1: overexpression, large-scale survey PMID:21341307
- YFT2 (Yft2p): overexpression, large-scale survey PMID:21341307
- YGL007C-A: null, classical genetics PMID:16510898
- YGL024W: null, systematic mutation set PMID:21341307
- YGL072C: null, systematic mutation set PMID:21341307; null, systematic mutation set PMID:23021432
- YGL074C: overexpression, large-scale survey PMID:21341307
- YGL081W: null, classical genetics, modest increase in growth rate in standard media PMID:40583961
- YGL088W (uncharacterized protein): null, systematic mutation set PMID:21341307
- YGL114W: overexpression, large-scale survey PMID:21341307
- YGL138C: overexpression, large-scale survey PMID:21341307
- YGL188C-A: null, classical genetics PMID:16510898
- YGP1: null, systematic mutation set PMID:23021432
- YGR016W (uncharacterized protein): overexpression, large-scale survey PMID:21341307
- YGR026W (uncharacterized protein): overexpression, large-scale survey PMID:21341307
- YGR035C (uncharacterized protein): null, systematic mutation set PMID:21341307
- YGR054W: overexpression, large-scale survey PMID:21341307
- YGR064W: null, systematic mutation set PMID:23021432
- YGR122C-A: overexpression, large-scale survey PMID:21341307
- YGR122W: overexpression, large-scale survey PMID:21341307
- YGR130C: overexpression, large-scale survey PMID:21341307
- YGR137W: overexpression, large-scale survey PMID:21341307
- YGR160W: null, systematic mutation set PMID:21341307; null, systematic mutation set PMID:23021432
- YGR204C-A: overexpression, large-scale survey PMID:21341307
- YGR219W: null, systematic mutation set PMID:23021432
- YGR259C: null, systematic mutation set PMID:21341307
- YHI9 (Yhi9p): null, systematic mutation set PMID:21341307
- YHR020W: overexpression, large-scale survey PMID:21341307
- YHR033W: null, systematic mutation set PMID:21341307
- YHR078W: overexpression, large-scale survey PMID:21341307
- YHR095W: null, homozygous diploid PMID:22589700
- YHR125W: null, systematic mutation set PMID:21341307
- YHR130C: null, systematic mutation set PMID:21341307
- YHR131C (uncharacterized protein): overexpression, large-scale survey PMID:21341307
- YHR210C: overexpression, large-scale survey PMID:21341307
- YHR212W-A: overexpression, large-scale survey PMID:21341307
- YHS7 (mRNP network protein YHS7): overexpression, large-scale survey PMID:21341307
- YIL055C: overexpression, large-scale survey PMID:21341307
- YIL067C: overexpression, large-scale survey PMID:21341307
- YIL165C: null, systematic mutation set PMID:21341307
- YIL171W: overexpression, large-scale survey PMID:21341307
- YIM1: overexpression, large-scale survey PMID:21341307
- YIM2: null, systematic mutation set PMID:21341307; null, systematic mutation set PMID:23021432
- YJL009W: overexpression, large-scale survey PMID:21341307
- YJL070C: overexpression, large-scale survey PMID:21341307
- YJL132W: overexpression, large-scale survey PMID:21341307
- YJL175W: null, systematic mutation set PMID:21341307
- YJR015W: overexpression, large-scale survey PMID:21341307
- YJR056C (uncharacterized protein): null, systematic mutation set PMID:23021432
- YJR071W: overexpression, large-scale survey PMID:21341307
- YJR124C (uncharacterized protein): overexpression, large-scale survey PMID:21341307
- YJU3: overexpression, large-scale survey PMID:21341307
- YKE2: null, classical genetics, doubling time increased 40% PMID:9463374; null, systematic mutation set PMID:24151994
- YKE4 (Zn(2+) transporter YKE4): overexpression, large-scale survey PMID:21341307
- YKL036C: overexpression, large-scale survey PMID:21341307
- YKL107W: overexpression, large-scale survey PMID:21341307
- YKL118W: null, systematic mutation set PMID:23021432
- YKL162C-A: null, systematic mutation set PMID:23021432
- YKL169C: null, systematic mutation set PMID:23021432
- YKR015C: overexpression, large-scale survey PMID:21341307
- YKR018C (uncharacterized protein): overexpression, large-scale survey PMID:21341307
- YKR032W: overexpression, large-scale survey PMID:21341307
- YKR073C (uncharacterized protein): null, systematic mutation set PMID:23021432
- YKR075C: null, systematic mutation set PMID:23021432
- YKR075W-A: overexpression, large-scale survey PMID:21341307
- YLL059C: overexpression, large-scale survey PMID:21341307
- YLR001C (uncharacterized protein): overexpression, large-scale survey PMID:21341307
- YLR125W: null, systematic mutation set PMID:21341307
- YLR152C: overexpression, large-scale survey PMID:21341307
- YLR177W: overexpression, large-scale survey PMID:21341307
- YLR184W: null, systematic mutation set PMID:21341307
- YLR202C: null, systematic mutation set PMID:21341307; null, systematic mutation set PMID:23021432
- YLR235C: null, systematic mutation set PMID:21341307
- YLR294C: null, systematic mutation set PMID:21341307
- YLR297W: overexpression, large-scale survey PMID:21341307
- YLR326W: overexpression, large-scale survey PMID:21341307
- YLR358C (uncharacterized protein): null, systematic mutation set PMID:21341307; null, systematic mutation set PMID:23021432
- YLR374C: overexpression, large-scale survey PMID:21341307
- YLR402W: null, systematic mutation set PMID:21341307
- YMD8: overexpression, large-scale survey PMID:21341307; null, systematic mutation set PMID:24151994
- YME1: null, classical genetics, reduced temperature (14°C), decreased rate of growth on glucose or galactose containing rich medium PMID:8355690; overexpression, large-scale survey PMID:21341307; null, homozygous diploid PMID:22589700
- YME2: overexpression, large-scale survey PMID:21341307; null, systematic mutation set PMID:24151994
- YML009W-B: null, systematic mutation set PMID:23021432
- YML012C-A: null, systematic mutation set PMID:21341307
- YML082W: null, systematic mutation set PMID:21341307
- YML094C-A: null, systematic mutation set PMID:21341307; null, systematic mutation set PMID:23021432
- YML101C-A: overexpression, large-scale survey PMID:21341307
- YMR052C-A: null, systematic mutation set PMID:21341307
- YMR082C: null, systematic mutation set PMID:23021432
- YMR084W: null, systematic mutation set PMID:23021432
- YMR090W: overexpression, large-scale survey PMID:21341307; null, systematic mutation set PMID:23021432
- YMR114C: overexpression, large-scale survey PMID:21341307
- YMR155W: overexpression, large-scale survey PMID:21341307
- YMR317W: overexpression, large-scale survey PMID:21341307
- YNCA0006C: null, systematic mutation set, low glucose (YP supplemented with 0.025% glucose) PMID:24453985
- YNCB0017C: null, systematic mutation set, SCD (0.67% Bacto-yeast nitrogen base w/o amino acids 2% gluc PMID:24453985; null, systematic mutation set, low glucose (YP supplemented with 0.025% glucose) PMID:24453985
- YNCB0018W: null, systematic mutation set, low glucose (YP supplemented with 0.025% glucose) PMID:24453985
- YNCC0014W: null, systematic mutation set, YPD PMID:24453985; null, systematic mutation set, low glucose (YP supplemented with 0.025% glucose) PMID:24453985
- YNCD0001W: null, systematic mutation set, YPD PMID:24453985; null, systematic mutation set, low glucose (YP supplemented with 0.025% glucose) PMID:24453985
- YNCD0005C: null, systematic mutation set, low glucose (YP supplemented with 0.025% glucose) PMID:24453985
- YNCD0006W: null, systematic mutation set, low glucose (YP supplemented with 0.025% glucose) PMID:24453985
- YNCD0013C: null, systematic mutation set, low glucose (YP supplemented with 0.025% glucose) PMID:24453985
- YNCD0019C: null, systematic mutation set, low glucose (YP supplemented with 0.025% glucose) PMID:24453985
- YNCD0021C: null, systematic mutation set, YPD PMID:24453985
- YNCD0026W: null, systematic mutation set, YPD PMID:24453985; null, systematic mutation set, low glucose (YP supplemented with 0.025% glucose) PMID:24453985
- YNCE0008C: null, systematic mutation set, SCD (0.67% Bacto-yeast nitrogen base w/o amino acids 2% gluc PMID:24453985
- YNCE0010W: null, systematic mutation set, low glucose (YP supplemented with 0.025% glucose) PMID:24453985
- YNCE0012W: null, systematic mutation set, low glucose (YP supplemented with 0.025% glucose) PMID:24453985
- YNCE0026W: null, systematic mutation set, SCD (0.67% Bacto-yeast nitrogen base w/o amino acids 2% gluc PMID:24453985
- YNCE0027C: null, systematic mutation set, SCD (0.67% Bacto-yeast nitrogen base w/o amino acids 2% gluc PMID:24453985; null, systematic mutation set, low glucose (YP supplemented with 0.025% glucose) PMID:24453985
- YNCF0004C: null, systematic mutation set, YPD PMID:24453985
- YNCF0008C: null, systematic mutation set, SCD (0.67% Bacto-yeast nitrogen base w/o amino acids 2% gluc PMID:24453985
- YNCF0009C: null, systematic mutation set, low glucose (YP supplemented with 0.025% glucose) PMID:24453985
- YNCG0011W: null, systematic mutation set, low glucose (YP supplemented with 0.025% glucose) PMID:24453985
- YNCG0018C: null, systematic mutation set, SCD (0.67% Bacto-yeast nitrogen base w/o amino acids 2% gluc PMID:24453985
- YNCG0020C: null, systematic mutation set, low glucose (YP supplemented with 0.025% glucose) PMID:24453985
- YNCG0034W: null, systematic mutation set, low glucose (YP supplemented with 0.025% glucose) PMID:24453985
- YNCG0036W: null, systematic mutation set, SCD (0.67% Bacto-yeast nitrogen base w/o amino acids 2% gluc PMID:24453985
- YNCG0042C: null, systematic mutation set, YPD PMID:24453985
- YNCG0046W: null, systematic mutation set, SCD (0.67% Bacto-yeast nitrogen base w/o amino acids 2% gluc PMID:24453985
- YNCH0001W (tRNA-His): null, systematic mutation set, low glucose (YP supplemented with 0.025% glucose) PMID:24453985
- YNCH0004C: null, systematic mutation set, low glucose (YP supplemented with 0.025% glucose) PMID:24453985
- YNCH0010C: null, systematic mutation set, SCD (0.67% Bacto-yeast nitrogen base w/o amino acids 2% gluc PMID:24453985
- YNCI0011W: null, systematic mutation set, SCD (0.67% Bacto-yeast nitrogen base w/o amino acids 2% gluc PMID:24453985
- YNCJ0001C: null, systematic mutation set, SCD (0.67% Bacto-yeast nitrogen base w/o amino acids 2% gluc PMID:24453985
- YNCJ0008W: null, systematic mutation set, low glucose (YP supplemented with 0.025% glucose) PMID:24453985
- YNCJ0015W: null, systematic mutation set, low glucose (YP supplemented with 0.025% glucose) PMID:24453985
- YNCJ0017C: null, systematic mutation set, SCD (0.67% Bacto-yeast nitrogen base w/o amino acids 2% gluc PMID:24453985; null, systematic mutation set, YPD PMID:24453985; null, systematic mutation set, low glucose (YP supplemented with 0.025% glucose) PMID:24453985
- YNCJ0023C: null, systematic mutation set, low glucose (YP supplemented with 0.025% glucose) PMID:24453985
- YNCK0003W: null, systematic mutation set, low glucose (YP supplemented with 0.025% glucose) PMID:24453985
- YNCK0005C: null, systematic mutation set, YPD PMID:24453985; null, systematic mutation set, low glucose (YP supplemented with 0.025% glucose) PMID:24453985
- YNCK0006C: null, systematic mutation set, low glucose (YP supplemented with 0.025% glucose) PMID:24453985
- YNCK0014W: null, systematic mutation set, SCD (0.67% Bacto-yeast nitrogen base w/o amino acids 2% gluc PMID:24453985
- YNCK0021W: null, systematic mutation set, SCD (0.67% Bacto-yeast nitrogen base w/o amino acids 2% gluc PMID:24453985
- YNCL0004C (tRNA-Ala): null, systematic mutation set, SCD (0.67% Bacto-yeast nitrogen base w/o amino acids 2% gluc PMID:24453985
- YNCL0007W: null, systematic mutation set, low glucose (YP supplemented with 0.025% glucose) PMID:24453985
- YNCL0009C: null, systematic mutation set, low glucose (YP supplemented with 0.025% glucose) PMID:24453985
- YNCL0034W: null, systematic mutation set, YPD PMID:24453985
- YNCL0038W: null, systematic mutation set, SCD (0.67% Bacto-yeast nitrogen base w/o amino acids 2% gluc PMID:24453985; null, systematic mutation set, YPD PMID:24453985
- YNCL0039W: null, systematic mutation set, SCD (0.67% Bacto-yeast nitrogen base w/o amino acids 2% gluc PMID:24453985
- YNCL0044W: null, systematic mutation set, low glucose (YP supplemented with 0.025% glucose) PMID:24453985
- YNCL0047W: null, systematic mutation set, SCD (0.67% Bacto-yeast nitrogen base w/o amino acids 2% gluc PMID:24453985
- YNCL0051C: null, systematic mutation set, YPD PMID:24453985
- YNCM0009C: null, systematic mutation set, low glucose (YP supplemented with 0.025% glucose) PMID:24453985
- YNCM0021C: null, systematic mutation set, SCD (0.67% Bacto-yeast nitrogen base w/o amino acids 2% gluc PMID:24453985; null, systematic mutation set, low glucose (YP supplemented with 0.025% glucose) PMID:24453985
- YNCM0033C: null, systematic mutation set, low glucose (YP supplemented with 0.025% glucose) PMID:24453985
- YNCM0035C: null, systematic mutation set, low glucose (YP supplemented with 0.025% glucose) PMID:24453985
- YNCN0006W: null, systematic mutation set, low glucose (YP supplemented with 0.025% glucose) PMID:24453985
- YNCO0008W: null, systematic mutation set, low glucose (YP supplemented with 0.025% glucose) PMID:24453985
- YNCO0031W: null, systematic mutation set, low glucose (YP supplemented with 0.025% glucose) PMID:24453985
- YNCP0007C: null, systematic mutation set, low glucose (YP supplemented with 0.025% glucose) PMID:24453985
- YNCP0017C: null, systematic mutation set, low glucose (YP supplemented with 0.025% glucose) PMID:24453985
- YNCP0019W (tRNA-Asn): null, systematic mutation set, low glucose (YP supplemented with 0.025% glucose) PMID:24453985
- YNG1: overexpression, large-scale survey PMID:21341307
- YNL011C: null, systematic mutation set PMID:21341307
- YNL019C (uncharacterized protein): overexpression, large-scale survey PMID:21341307
- YNL115C: overexpression, large-scale survey PMID:21341307
- YNL120C: null, systematic mutation set PMID:21341307
- YNL140C (uncharacterized protein): null, systematic mutation set PMID:21341307
- YNL184C: null, systematic mutation set PMID:23021432
- YNL266W: null, systematic mutation set PMID:23021432
- YNL276C: null, systematic mutation set PMID:23021432
- YNR021W: overexpression, large-scale survey PMID:21341307
- YNR042W: null, systematic mutation set PMID:21341307
- YNR048W: overexpression, large-scale survey PMID:21341307
- YNR065C: overexpression, large-scale survey PMID:21341307
- YNR066C: overexpression, large-scale survey PMID:21341307
- YOL036W: overexpression, large-scale survey PMID:21341307
- YOL046C: null, systematic mutation set PMID:21341307
- YOL107W: overexpression, large-scale survey PMID:21341307
- YOL159C-A: overexpression, large-scale survey PMID:21341307
- YOR062C: overexpression, large-scale survey PMID:21341307
- YOR131C: overexpression, large-scale survey PMID:21341307
- YOR199W: null, systematic mutation set PMID:23021432
- YOR200W: null, systematic mutation set PMID:23021432
- YOR296W: overexpression, large-scale survey PMID:21341307
- YOR318C: null, systematic mutation set PMID:21341307
- YOR331C: null, systematic mutation set PMID:21341307
- YOR365C: overexpression, large-scale survey PMID:21341307
- YOR387C: overexpression, large-scale survey PMID:21341307
- YOS9: overexpression, large-scale survey PMID:21341307
- YOX1: overexpression, large-scale survey PMID:21341307
- YPI1: overexpression, large-scale survey PMID:21341307
- YPK1: null, classical genetics, permissive temperature (30°C) PMID:12221112; overexpression, large-scale survey PMID:21341307; null, systematic mutation set PMID:23021432
- YPL077C: null, systematic mutation set PMID:23021432
- YPL080C: null, systematic mutation set PMID:21341307
- YPL102C: null, systematic mutation set PMID:21341307
- YPL150W: overexpression, large-scale survey PMID:21341307
- YPL205C: null, systematic mutation set PMID:21341307
- YPL277C (uncharacterized protein): overexpression, large-scale survey PMID:21341307
- YPQ1: overexpression, large-scale survey PMID:21341307
- YPR027C (uncharacterized protein): overexpression, large-scale survey PMID:21341307
- YPR099C: null, systematic mutation set PMID:21341307; null, systematic mutation set PMID:23021432
- YPR148C: overexpression, large-scale survey PMID:21341307; null, systematic mutation set PMID:24151994
- YPS1: overexpression, large-scale survey PMID:21341307
- YPT1: conditional, classical genetics, permissive temperature (25°C) PMID:18568365
- YPT10: overexpression, large-scale survey PMID:21341307
- YPT11: overexpression, large-scale survey PMID:21341307
- YPT52: overexpression, large-scale survey PMID:21341307
- YPT6: null, competitive growth PMID:21191185; null, classical genetics, slow growth PMID:29383568
- YRB1: overexpression, large-scale survey PMID:21341307; overexpression, classical genetics, "genetic tug-of-war" method to identify dosage-sensitive genes by measuring the copy number limit fo PMID:23275495
- YRB2: overexpression, large-scale survey PMID:21341307
- YRB30: overexpression, large-scale survey PMID:21341307
- YRM1 (Yrm1p): overexpression, large-scale survey PMID:21341307
- YRR1: overexpression, large-scale survey PMID:21341307
- YSC83 (Ysc83p): overexpression, large-scale survey PMID:21341307
- YSP2: overexpression, large-scale survey PMID:21341307
- YTA12: null, systematic mutation set PMID:21341307; null, systematic mutation set PMID:23021432; null, systematic mutation set PMID:24151994
- YTP1: overexpression, large-scale survey PMID:21341307
- YUR1: overexpression, large-scale survey PMID:21341307; null, systematic mutation set PMID:21341307; null, systematic mutation set PMID:24151994
- YVH1: overexpression, large-scale survey PMID:21341307; null, systematic mutation set PMID:21341307; null, systematic mutation set PMID:23021432
- ZAP1: null, systematic mutation set PMID:21341307; null, systematic mutation set PMID:23021432
- ZDS1: overexpression, large-scale survey PMID:21341307
- ZDS2: overexpression, large-scale survey PMID:21341307
- ZEO1: overexpression, large-scale survey PMID:21341307
- ZPR1: overexpression, large-scale survey PMID:21341307
- ZRT1: overexpression, large-scale survey PMID:21341307
- ZUO1: overexpression, large-scale survey PMID:21341307; null, systematic mutation set PMID:21341307; null, systematic mutation set PMID:23021432; 1 more
- ZWF1: null, classical genetics PMID:32283834

Further genes annotated to more specific terms (71):
ARO7 EMT2 GDH3 ICT1 IMT3 IMT4 RDS1 RRI1 SUF17 SUF20 SUF5 SUF6 SUF9 SUP17 SUP19 SUP5 SUP51 SUP7 SUP8 UGA1 YNCB0001W YNCB0011C YNCC0001C YNCC0005W YNCC0008W
YNCC0010C YNCD0004W YNCD0007C YNCD0015C YNCD0023C YNCD0028W YNCE0023W YNCE0025C YNCF0005C YNCF0014C YNCG0003C YNCG0007C YNCG0008W YNCG0009C YNCG0028W YNCG0033W YNCG0040C YNCH0003C YNCH0005W YNCH0009C YNCI0004W YNCJ0002C YNCJ0019C YNCK0008W YNCK0017W
YNCK0019W YNCL0008W YNCL0049C YNCM0004C YNCM0010W YNCM0025C YNCM0027W YNCN0004W YNCN0010C YNCN0011W YNCN0012C YNCN0017W YNCO0004C YNCO0012C YNCO0016W YNCO0018W YNCO0019W YNCP0008C YNCP0009W YNCP0018C YNCP0023W

Phenotype: vegetative growth: decreased rate
Growth under standard culture conditions (liquid or solid media).
Child terms with annotated genes: vegetative growth: decreased rate (ethanol) (2); vegetative growth: decreased rate (furfural) (1); vegetative growth: decreased rate (acetic acid | furfural | phenol) (4); vegetative growth: decreased rate (zinc sulfate) (1); vegetative growth: decreased rate (manganese(2+)) (1); vegetative growth: decreased rate (hydrogen peroxide) (1); vegetative growth: decreased rate (arginine) (1); vegetative growth: decreased rate (galactose) (81); vegetative growth: decreased rate (sodium chloride) (8); vegetative growth: decreased rate (1,4-dithiothreitol) (40); vegetative growth: decreased rate (dTMP) (1); vegetative growth: decreased rate (5-methyltryptophan) (1)
